LINC00528 (long independently transcribed non-coding RNA 528)
Homo sapiens, LncTarD

Positively regulated targets (1):
- MT-CO2 (mitochondrially encoded cytochrome c oxidase II): Myocardial infarction, ceRNA(miR-143-3p), cell proliferation(-);apoptosis process(+); PMID 31833800
